GO term: NADH dehydrogenase (ubiquinone) activity
Species: Xenopus tropicalis
Database: Gene Ontology annotations
Description: Catalysis of the reaction: NADH + ubiquinone + 5 H+(in) = NAD+ + ubiquinol + 4 H+(out).
Identifier: GO:0008137
Synonyms: ubiquinone reductase activity
Parent terms: is a NADH dehydrogenase activity; is a electron transfer activity; is a proton transmembrane transporter activity; is a oxidoreduction-driven active transmembrane transporter activity; is a oxidoreductase activity, acting on NAD(P)H, quinone or similar compound as acceptor; is a active monoatomic ion transmembrane transporter activity
Aspect: molecular function
Evidence codes: IBA biological aspect of ancestor; IEA electronic annotation

Genes annotated directly (5):
- mt-nd2: enables, IEA; IBA
- ND3 (NADH dehydrogenase subunit 3): enables, IBA
- ndufa10 (NADH:ubiquinone oxidoreductase subunit A10): enables, IBA
- ndufs2 (NADH:ubiquinone oxidoreductase core subunit S2): enables, IEA | contributes to, IBA
- ndufs7 (NADH:ubiquinone oxidoreductase core subunit S7): enables, IEA; IBA

Genes annotated directly: enables, IEA (11):
mt-nd1, mt-nd3, mt-nd4, mt-nd4l, mt-nd5, mt-nd6, ndufs1, ndufs3, ndufs8, ndufv1, ndufv2
